PMC1852210__F1
Homo sapiens, Harmonizome dataset PFOCR Pathway Figure Associations 2024

Diagram of folate and one-carbon metabolism in mammalian organisms (Pathway Figure Optical Character Recognition, )

Study: PMC1852210
Link: https://pfocr.wikipathways.org/figures/PMC1852210__F1.html
Set type: pathway
Association: protein-pathway associations extracted from figures in published literature
Measurement: association by literature curation

Genes (20):
- TYMS (thymidylate synthetase)
- SHMT2 (serine hydroxymethyltransferase 2)
- DHFR (dihydrofolate reductase)
- MTR (5-methyltetrahydrofolate-homocysteine methyltransferase)
- MTRR (5-methyltetrahydrofolate-homocysteine methyltransferase reductase)
- MTHFD1 (methylenetetrahydrofolate dehydrogenase, cyclohydrolase and formyltetrahydrofolate synthetase 1)
- MTHFD2 (methylenetetrahydrofolate dehydrogenase (NADP+ dependent) 2, methenyltetrahydrofolate cyclohydrolase)
- GGH (gamma-glutamyl hydrolase)
- CBS (cystathionine beta-synthase)
- CTH (cystathionine gamma-lyase)
- TCN1 (transcobalamin 1)
- SHMT1 (serine hydroxymethyltransferase 1)
- AMT (aminomethyltransferase)
- GART (phosphoribosylglycinamide formyltransferase, phosphoribosylglycinamide synthetase, phosphoribosylaminoimidazole synthetase)
- MTHFS (methenyltetrahydrofolate synthetase)
- TCN2 (transcobalamin 2)
- FPGS (folylpolyglutamate synthase)
- AHCY (adenosylhomocysteinase)
- SLC19A1 (solute carrier family 19 member 1)
- MTHFR (methylenetetrahydrofolate reductase)
